Organism: Mus musculus
Source: miEAA, miRWalk GO mature

microRNAs (10):
mmu-let-7b-5p, mmu-miR-223-3p, mmu-miR-26a-5p, mmu-miR-301b-3p, mmu-miR-30e-5p, mmu-miR-324-3p, mmu-miR-340-5p, mmu-miR-425-5p, mmu-miR-7b-5p, mmu-miR-9-5p

microRNA set: GO0015277 kainate selective glutamate receptor activity
